# absent otoliths

Organism: Mus musculus (genes given as human orthologs)
Source: Harmonizome dataset MPO Gene-Phenotype Associations
Set type: phenotype
Association: gene-phenotype associations from phenotyping studies of knockout mice
Measurement: association by various assays depending on phenotype

absence of the crystalline calciferous particles adhering to the otolithic membrane (Mammalian Phenotype Ontology, MP_0002978)

Genes (15):
- SLC26A4 (solute carrier family 26 member 4)
- ZEB1 (zinc finger E-box binding homeobox 1)
- NOXO1 (NADPH oxidase organizer 1)
- ATG5 (autophagy related 5)
- SCARB2 (scavenger receptor class B member 2)
- ATG4B (autophagy related 4B cysteine peptidase)
- OTOP1 (otopetrin 1)
- BLOC1S5 (biogenesis of lysosomal organelles complex 1 subunit 5)
- ATP2B2 (ATPase plasma membrane Ca2+ transporting 2)
- AP3D1 (adaptor related protein complex 3 subunit delta 1)
- ATP6V0A4 (ATPase H+ transporting V0 subunit a4)
- LMX1A (LIM homeobox transcription factor 1 alpha)
- NOX3 (NADPH oxidase 3)
- FOXI1 (forkhead box I1)
- CYBA (cytochrome b-245 alpha chain)

Link: http://www.informatics.jax.org/searches/Phat.cgi?id=MP:0002978
